PPP1R7 (Homo sapiens): relations recorded in curated interaction databases

PPP1R7 interacts with AATK (IntAct/BioGRID) [PMID 35384245]; ACAA1 (BioGRID) [PMID 33961781]; ACTA1 (BioGRID) [PMID 35831314]; ADISSP (IntAct/BioGRID) [PMID 27173435]; ARHGEF1 (BioGRID) [PMID 35831314]; BAP1 (BioGRID) [PMID 35446349]; BICD2 (BioGRID) [PMID 28718761]; CALCOCO2 (BioGRID) [PMID 35831314]; CCDC181 (BioGRID) [PMID 33961781]; CCDC85C (IntAct/BioGRID) [PMID 27173435]; CD5 (BioGRID) [PMID 33961781]; CEBPG (BioGRID) [PMID 35831314]; CLNK (IntAct/BioGRID) [PMID 25814554]; DDX17 (IntAct/BioGRID) [PMID 27173435]; DNAAF10 (IntAct/BioGRID) [PMID 27173435]; DNAAF11 (IntAct/BioGRID) [PMID 27173435]; FANCB (IntAct/BioGRID) [PMID 27173435]; FANCL (IntAct/BioGRID) [PMID 27173435]; FER (IntAct/BioGRID) [PMID 25814554]; FKBP10 (BioGRID) [PMID 22863883]; GYS1 (IntAct/BioGRID) [PMID 27173435]; HGS (BioGRID) [PMID 19019082]; HNRNPF (BioGRID) [PMID 22863883]; HRAS (IntAct) [PMID 32814053]; HRG (BioGRID) [PMID 33961781].
PPP1R7 interacts with HSPA4 (BioGRID) [PMID 35831314]; HSPBP1 (BioGRID) [PMID 22863883]; ITGB1BP2 (IntAct/BioGRID) [PMID 25036637]; KIF18A (IntAct/BioGRID) [PMID 27173435]; LIG1 (BioGRID) [PMID 35831314]; LMNB1 (BioGRID) [PMID 35831314]; LMTK2 (IntAct/BioGRID) [PMID 35384245]; LMTK3 (IntAct/BioGRID) [PMID 35384245]; LRRK2 (IntAct) [PMID 31046837]; MAGEB3 (IntAct/BioGRID) [PMID 26186194, 28514442, 33961781]; MAPK6 (IntAct/BioGRID) [PMID 21900206]; MAX (BIND) [PMID 12808131]; MCM5 (BioGRID) [PMID 35831314]; MYC (BIND) [PMID 12808131]; MYH3 (IntAct/BioGRID) [PMID 23414517]; NABP2 (BioGRID) [PMID 33961781]; NME2 (IntAct/BioGRID) [PMID 17353931]; NSFL1C (BioGRID) [PMID 30344098]; NUDT21 (BioGRID) [PMID 35831314]; OGA (BioGRID) [PMID 35831314]; OGT (BioGRID) [PMID 32994395]; OPTN (BioGRID) [PMID 35831314]; OSGEP (BioGRID) [PMID 22863883]; OTULINL (BioGRID) [PMID 31056421]; PACS1 (IntAct/BioGRID) [PMID 27173435].
PPP1R7 interacts with PBK (BioGRID) [PMID 35831314]; PDRG1 (IntAct/BioGRID) [PMID 27173435]; PIH1D1 (IntAct/BioGRID) [PMID 27173435]; POLR2E (IntAct/BioGRID) [PMID 27173435]; PPM1A (BioGRID) [PMID 35831314]; PPME1 (BioGRID) [PMID 22863883]; PPP1CA (IntAct/DIP/BioGRID) [PMID 9037183, 25593058, 26186194, 27173435, 27880917, 28330616 and 4 more]; PPP1CB (IntAct/BioGRID) [PMID 17353931, 23414517, 26344197, 26496610, 27173435, 27880917 and 2 more]; PPP1CC (IntAct/BioGRID) [PMID 23414517, 24366813, 26186194, 26344197, 27173435, 27880917 and 5 more]; PPP1R10 (IntAct/BioGRID) [PMID 27173435]; PPP1R11 (IntAct/BioGRID) [PMID 27173435, 34824462]; PPP1R13B (BioGRID) [PMID 33961781]; PPP1R13L (IntAct/BioGRID) [PMID 27173435, 33961781]; PPP1R16B (IntAct/BioGRID) [PMID 28514442, 33961781]; PPP1R2 (BioGRID) [PMID 26344197]; PPP1R3A (BioGRID) [PMID 24366813, 33058883]; PPP2R5D (BioGRID) [PMID 35831314]; PQBP1 (IntAct/BioGRID) [PMID 27173435]; PRICKLE3 (IntAct/BioGRID) [PMID 28514442, 33961781]; PRKN (BioGRID) [PMID 35256949, 35509820]; RAD50 (BioGRID) [PMID 35831314]; RBMX (BioGRID) [PMID 35831314]; RIF1 (IntAct/BioGRID) [PMID 27173435]; RNF123 (BioGRID) [PMID 29676528]; RPAP3 (IntAct/BioGRID) [PMID 27173435].
PPP1R7 interacts with RPRD1B (BioGRID) [PMID 22863883]; RRP1B (IntAct/BioGRID) [PMID 27173435]; SH2D4A (IntAct/BioGRID) [PMID 26186194, 27173435, 28514442, 33961781]; SPRED1 (IntAct/BioGRID) [PMID 23414517]; STAU1 (IntAct) [PMID 15303970]; TAB1 (IntAct/BioGRID) [PMID 21900206]; TCEAL1 (BioGRID) [PMID 33961781]; TENT5C (BioGRID) [PMID 32963011]; TNFRSF6B (IntAct/BioGRID) [PMID 23414517]; TNIP2 (BioGRID) [PMID 27609421]; TP53BP2 (IntAct/BioGRID) [PMID 27173435]; TRIM67 (BioGRID) [PMID 36215168]; TTLL12 (BioGRID) [PMID 22863883]; UBA2 (BioGRID) [PMID 35831314]; UBXN1 (BioGRID) [PMID 26389662]; UBXN2A (IntAct/BioGRID) [PMID 26389662, 28514442, 30344098, 33961781]; UBXN2B (IntAct/BioGRID) [PMID 26186194, 26389662, 28514442, 30344098, 33058883, 33961781]; UBXN4 (BioGRID) [PMID 26389662]; URI1 (IntAct/BioGRID) [PMID 27173435]; USHBP1 (IntAct/BioGRID) [PMID 25416956]; USP7 (BioGRID) [PMID 26344197]; UXT (IntAct/BioGRID) [PMID 27173435]; VCP (BioGRID) [PMID 29599191, 30344098, 35271311]; VPS29 (BioGRID) [PMID 26344197]; WBP11 (IntAct/BioGRID) [PMID 27173435].
PPP1R7 interacts with ZPR1 (BioGRID) [PMID 22863883]; ZRANB1 (BioGRID) [PMID 35944360].